Organism: Danio rerio
Source: Gene Ontology annotations
Aspect: molecular function
Evidence codes: IBA biological aspect of ancestor

Genes annotated directly (1):
- sord (sorbitol dehydrogenase): enables, IBA

GO term: L-iditol 2-dehydrogenase (NAD+) activity
Catalysis of the reaction: L-iditol + NAD+ = L-sorbose + NADH + H+. Acts on a number of sugar alcohols, including (but not limited to) L-iditol, D-glucitol, D-xylitol, and D-galactitol.
Identifier: GO:0003939
Parent terms: is a alcohol dehydrogenase (NAD+) activity
